sulfite oxidase activity
Xenopus laevis, Gene Ontology annotations

Catalysis of the reaction: H2O + O2 + sulfite = H2O2 + H+ + sulfate.

Identifier: GO:0008482
Synonyms: sulphite oxidase activity
Parent terms: is a oxidoreductase activity, acting on a sulfur group of donors, oxygen as acceptor
Aspect: molecular function
Evidence codes: IEA electronic annotation

Genes annotated directly (2):
- suox.L (sulfite oxidase L homeolog): enables, IEA
- suox.S (sulfite oxidase S homeolog): enables, IEA
